# delta-catenin binding

Organism: Homo sapiens
Source: miEAA, miRPathDB GO Molecular function mature

microRNAs (1):
- hsa-miR-31-5p
